Disease: glycogen storage disease due to aldolase A deficiency
Species: Homo sapiens
Database: GenCC gene-disease validity submissions
Identifier: MONDO:0012747

Genes (1):
- ALDOA (aldolase, fructose-bisphosphate A): strong (autosomal recessive, Genomics England PanelApp); strong (autosomal recessive, Labcorp Genetics (formerly Invitae)) PMID:2825199 PMID:8598869; supportive (autosomal recessive, Orphanet); definitive (autosomal recessive, G2P) PMID:2825199 PMID:8598869; 1 more
